Regulator (lncRNA or gene): E2F
Species: Homo sapiens
Database: LncTarD

Positively regulated targets (1):
- LAPAS1: Cancer, transcriptional regulation, cell proliferation(+);cell cycle(+); PMID 34084281
